LINC02865
Homo sapiens, Enrichr library lncHUB lncRNA Co-Expression

Set type: genes whose expression correlates most with the named gene across public RNA-seq samples
Resource: https://amp.pharm.mssm.edu/lnchub/

Genes (100):
- AANAT (aralkylamine N-acetyltransferase)
- ABCA4 (ATP binding cassette subfamily A member 4)
- ABCG4 (ATP binding cassette subfamily G member 4)
- AIPL1 (AIP like 1 HSP90 co-chaperone)
- ANKRD33 (ankyrin repeat domain 33)
- ANKRD33B (ankyrin repeat domain 33B)
- ANO2 (anoctamin 2)
- ARR3 (arrestin 3)
- ASCL4 (achaete-scute family bHLH transcription factor 4)
- BCL2A1 (BCL2 related protein A1)
- C20orf141 (chromosome 20 open reading frame 141)
- CABP2 (calcium binding protein 2)
- CABP5 (calcium binding protein 5)
- CACNA1F (calcium voltage-gated channel subunit alpha1 F)
- CNGB1 (cyclic nucleotide gated channel subunit beta 1)
- CNGB3 (cyclic nucleotide gated channel subunit beta 3)
- CPLX4 (complexin 4)
- CRX (cone-rod homeobox)
- CRYAA (crystallin alpha A)
- CSF2RB (colony stimulating factor 2 receptor subunit beta)
- CXCL13 (C-X-C motif chemokine ligand 13)
- FRMPD1 (FERM and PDZ domain containing 1)
- FRMPD2 (FERM and PDZ domain containing 2)
- GABRR3 (gamma-aminobutyric acid type A receptor subunit rho3)
- GCSAM (germinal center associated signaling and motility)
- GNAT1 (G protein subunit alpha transducin 1)
- GNAT2 (G protein subunit alpha transducin 2)
- GNB3 (G protein subunit beta 3)
- GNG13 (G protein subunit gamma 13)
- GNGT1 (G protein subunit gamma transducin 1)
- GNGT2 (G protein subunit gamma transducin 2)
- GPR179 (G protein-coupled receptor 179)
- GRK1 (G protein-coupled receptor kinase 1)
- GRM6 (glutamate metabotropic receptor 6)
- GUCA1A (guanylate cyclase activator 1A)
- GUCA1B (guanylate cyclase activator 1B)
- GUCA1C (guanylate cyclase activator 1C)
- GUCY2D (guanylate cyclase 2D, retinal)
- GUCY2F (guanylate cyclase 2F, retinal)
- IL2RA (interleukin 2 receptor subunit alpha)
- IL40 (interleukin 40)
- IMPG1 (interphotoreceptor matrix proteoglycan 1)
- IMPG2 (interphotoreceptor matrix proteoglycan 2)
- KCNJ14 (potassium inwardly rectifying channel subfamily J member 14)
- KCNV2 (potassium voltage-gated channel modifier subfamily V member 2)
- KRTAP19-8 (keratin associated protein 19-8)
- LACTBL1 (lactamase beta like 1)
- LOC102724652 (crystallin alpha A2)
- LRIT1 (leucine rich repeat, Ig-like and transmembrane domains 1)
- LRIT2 (leucine rich repeat, Ig-like and transmembrane domains 2)
- LRTM1 (leucine rich repeat transmembrane protein 1)
- LTA (lymphotoxin alpha)
- MAK (male germ cell associated kinase)
- MPP4 (MAGUK p55 scaffold protein 4)
- NEDD1 (NEDD1 gamma-tubulin ring complex targeting factor)
- NPVF (neuropeptide VF precursor)
- NR2E3 (nuclear receptor subfamily 2 group E member 3)
- NRL (neural retina leucine zipper)
- NXNL1 (nucleoredoxin like 1)
- OPN1LW (opsin 1, long wave sensitive)
- OPN1MW (opsin 1, medium wave sensitive)
- OPN1MW2 (opsin 1, medium wave sensitive 2)
- OPN1MW3 (opsin 1, medium wave sensitive 3)
- OR6B3 (olfactory receptor family 6 subfamily B member 3)
- PCARE (photoreceptor cilium actin regulator)
- PDC (phosducin)
- PDE6A (phosphodiesterase 6A)
- PDE6B (phosphodiesterase 6B)
- PDE6C (phosphodiesterase 6C)
- PDE6G (phosphodiesterase 6G)
- PDE6H (phosphodiesterase 6H)
- POU4F2 (POU class 4 homeobox 2)
- PPEF2 (protein phosphatase with EF-hand domain 2)
- PRPH2 (peripherin 2)
- RAX (retina and anterior neural fold homeobox)
- RAX2 (retina and anterior neural fold homeobox 2)
- RBP3 (retinol binding protein 3)
- RCVRN (recoverin)
- RD3 (RD3 regulator of GUCY2D)
- RD3L (RD3 like)
- RELB (RELB proto-oncogene, NF-kB subunit)
- RGS9BP (regulator of G protein signaling 9 binding protein)
- RHO (rhodopsin)
- RLBP1 (retinaldehyde binding protein 1)
- ROM1 (retinal outer segment membrane protein 1)
- RP1 (RP1 axonemal microtubule associated)
- RP1L1 (RP1 like 1)
- RRH (retinal pigment epithelium-derived rhodopsin homolog)
- RS1 (retinoschisin 1)
- RTBDN (retbindin)
- SAG (S-antigen visual arrestin)
- SAMD7 (sterile alpha motif domain containing 7)
- SMIM36 (small integral membrane protein 36)
- SPIB (Spi-B transcription factor)
- TMEM239 (transmembrane protein 239)
- TULP1 (TUB like protein 1)
- UNC119 (unc-119 lipid binding chaperone)
- UTS2B (urotensin 2B)
- VSX1 (visual system homeobox 1)
- VSX2 (visual system homeobox 2)
